Phenotype: syndactyly
Species: Rattus norvegicus
Database: Rat Genome Database, Mammalian Phenotype annotations
Description: any degree of webbing or fusion of the digits, may involve only soft tissues or also can include bone
Identifier: MP:0000564
Parent terms: is a abnormal digit morphology

Genes whose perturbation gives this phenotype (1):
- Frem2 (FRAS1 related extracellular matrix 2): PMID:21756877
